Harderian gland development
Bos taurus, Gene Ontology annotations

The process whose specific outcome is the progression of the Harderian gland over time, from its formation to the mature structure. The Harderian gland is an anterior orbital structure usually associated with the nictitating membrane, and produces and secretes a variety of substances to the eye, depending upon the species.

Identifier: GO:0070384
Parent terms: is a gland development
Aspect: biological process
Evidence codes: IEA electronic annotation

Genes annotated directly (1):
- ALDH1A3 (aldehyde dehydrogenase 1 family member A3): involved in, IEA
